Organism: Schizosaccharomyces pombe
Source: Gene Ontology annotations
Aspect: molecular function
Evidence codes: IBA biological aspect of ancestor; IEA electronic annotation; IGI genetic interaction

Genes annotated directly (1):
- anc1: enables, IGI with UniProtKB:P04710 PMID:8675018; IEA; IBA

GO term: ATP:ADP antiporter activity
Catalysis of the reaction: ATP(out) + ADP(in) = ATP(in) + ADP(out).
Identifier: GO:0005471
Synonyms: adenine nucleotide translocase; ADP/ATP carrier protein; ADP/ATP translocase; ATP/ADP exchange; ATP/ADP exchanger
Parent terms: is a ATP transmembrane transporter activity; is a ADP transmembrane transporter activity; is a antiporter activity
